# GO0035068 micro ribonucleoprotein complex

Organism: Mus musculus
Source: miEAA, miRWalk GO mature

microRNAs (9):
- mmu-miR-26a-5p
- mmu-miR-297a-5p
- mmu-let-7b-5p
- mmu-miR-223-3p
- mmu-miR-190a-5p
- mmu-miR-149-5p
- mmu-miR-30a-5p
- mmu-miR-15a-5p
- mmu-miR-340-5p
